Organism: Rattus norvegicus
Source: Rat Genome Database disease ontology annotations
Evidence codes: ISO sequence orthology

Genes annotated directly (1):
- Ugt1a1 (UDP glucuronosyltransferase family 1 member A1): ISO from CTD; ISO from OMIM

Disease: Hyperbilirubinemia, Transient Familial Neonatal
Identifier: DOID:9000599
Synonyms: HBLRTFN; Lucey-Driscoll syndrome
Parent terms: is a Neonatal Hyperbilirubinemia; is a Hereditary Hyperbilirubinemia
